Organism: Homo sapiens
Source: Enrichr library Rummagene kinases
Set type: gene sets mined from supplementary tables of open-access papers
Resource: https://rummagene.com/

Genes (75):
ARAP2, ARL4C, ATP2B1, AVPI1, BHLHE40, CCL18, CCL2, CCL3, CCL3L1, CCL3L3, CCR1, CD14, CENPF, CHIT1, CLEC7A, CR1, CR1L, CREM, CTSL, CTSV, DAB2, DCN, EIF4G3, EMP1, EPB41L3,
FAM20A, FILIP1L, FPR1, FPR2, FPR3, FTH1, GDPD1, GHR, GNPDA1, GPRIN3, HBEGF, HIF1A, HIVEP1, HIVEP3, HPGDS, HS3ST2, IL10, JUNB, LGMN, LIMCH1, LMNA, LRP4, LYVE1, MSR1, NAMPT,
NCF4, NDUFC1, NEDD9, PAQR3, PIM3, PLAU, S100A8, S100A9, SEL1L3, SH3RF3, SLC2A14, SLC2A3, SLC9A9, SRGN, TFRC, TGFBI, TMC8, TMEM160, TRPS1, ZFP36, ZNF486, ZNF506, ZNF679, ZNF722, ZNF735

Gene set: PMC9528698-NIHMS1835045-supplement-Supp Table 45 6.Xlsx-Control TTN-Gene TTN
Study: PMC9528698
